Gene set: Monocytes
Species: Homo sapiens
Database: Harmonizome dataset dbGAP Gene-Trait Associations
Set type: trait
Association: gene-trait associations curated from genetic association studies
Measurement: genetic association by data aggregation from genome-wide association and other genetic association studies

Genes (37):
- ACOXL (acyl-CoA oxidase like)
- RBFOX1 (RNA binding fox-1 homolog 1)
- PAX5 (paired box 5)
- HIGD1C (HIG1 hypoxia inducible domain family member 1C)
- CDC42BPA (CDC42 binding protein kinase alpha)
- PAICS (phosphoribosylaminoimidazole carboxylase and phosphoribosylaminoimidazolesuccinocarboxamide synthase)
- EIF3L (eukaryotic translation initiation factor 3 subunit L)
- ANKRD54 (ankyrin repeat domain 54)
- CSGALNACT2 (chondroitin sulfate N-acetylgalactosaminyltransferase 2)
- MARCHF1 (membrane associated ring-CH-type finger 1)
- MTAP (methylthioadenosine phosphorylase)
- PAIP2B (poly(A) binding protein interacting protein 2B)
- INTS3 (integrator complex subunit 3)
- IL4I1 (interleukin 4 induced 1)
- SMOC2 (SPARC related modular calcium binding 2)
- RASGEF1A (RasGEF domain family member 1A)
- CELF4 (CUGBP Elav-like family member 4)
- NUP62 (nucleoporin 62)
- ATF5 (activating transcription factor 5)
- XPO4 (exportin 4)
- UNC13C (unc-13 homolog C)
- PKN2 (protein kinase N2)
- PMP2 (peripheral myelin protein 2)
- DGKH (diacylglycerol kinase eta)
- KDM8 (lysine demethylase 8 (putative))
- RBFOX2 (RNA binding fox-1 homolog 2)
- KIAA0825 (KIAA0825)
- GPC6 (glypican 6)
- NTM (neurotrimin)
- PDZD2 (PDZ domain containing 2)
- CADPS (calcium dependent secretion activator)
- LRP1B (LDL receptor related protein 1B)
- USH2A (usherin)
- CSMD1 (CUB and Sushi multiple domains 1)
- GLT1D1 (glycosyltransferase 1 domain containing 1)
- PLXDC2 (plexin domain containing 2)
- BMPR2 (bone morphogenetic protein receptor type 2)
